mitotic cleavage furrow formation
Caenorhabditis elegans, Gene Ontology annotations

Any cleavage furrow formation that is involved in mitotic cell cycle.

Identifier: GO:1903673
Parent terms: is a cleavage furrow formation; is a mitotic cytokinetic process
Aspect: biological process
Evidence codes: IMP mutant phenotype

Genes annotated directly (1):
- cyk-3 (Ubiquitin carboxyl-terminal hydrolase cyk-3): involved in, IMP (happens during WBls:0000003) PMID:11683918; IMP (happens during WBls:0000003) PMID:12006614
